Organism: Rattus norvegicus
Source: Gene Ontology annotations
Aspect: biological process
Evidence codes: ISO sequence orthology; ISS sequence or structural similarity

Genes annotated directly (1):
- Ntf4 (neurotrophin 4): acts upstream of or within, ISO | involved in, ISS PMID:10681461

GO term: ganglion mother cell fate determination
The cell fate determination process in which a cell becomes capable of differentiating autonomously into a ganglion mother cell regardless of its environment; upon determination, the cell fate cannot be reversed.
Identifier: GO:0007402
Parent terms: is a cell fate determination
